Gene set: cellular response to cAMP
Species: Homo sapiens
Database: Harmonizome dataset GO Biological Process Annotations 2023
Description: Any process that results in a change in state or activity of a cell (in terms of movement, secretion, enzyme production, gene expression, etc.) as a result of a cAMP (cyclic AMP, adenosine 3',5'-cyclophosphate) stimulus. (Gene Ontology, GO_0071320)
Link: http://amigo.geneontology.org/amigo/term/GO_0071320
Set type: biological process
Association: gene-biological process associations from curated gene annotations
Measurement: association by literature curation

Genes (32):
AANAT, AHR, AKAP6, AKAP9, AQP1, AQP8, AQP9, CFTR, CRHBP, DMTN, EZR, HCN1, HCN2, HCN3, HCN4, IGFBP5, INPP5K, KCNE1, KCNQ1, PDE2A, PKD2, RAP1A, RAP1B, RAP1BL, RAPGEF1,
RAPGEF2, RAPGEF3, SLC26A3, SLC26A6, SLC5A5, WT1, ZFP36L1
